lipoxygenase pathway
Macaca mulatta, Gene Ontology annotations

The chemical reactions and pathways by which an unsaturated fatty acid (such as arachidonic acid or linolenic acid) is converted to other compounds, and in which the first step is hydroperoxide formation catalyzed by lipoxygenase.

Identifier: GO:0019372
Parent terms: is a fatty acid metabolic process; is a icosanoid metabolic process
Aspect: biological process
Evidence codes: IBA biological aspect of ancestor; IEA electronic annotation

Genes annotated directly (3):
- GPX1 (glutathione peroxidase 1): involved in, IEA
- ALOX5 (arachidonate 5-lipoxygenase): involved in, IBA
- LOC713683 (polyunsaturated fatty acid (12S)/(13S)-lipoxygenase, epidermal-type-like): involved in, IEA

Genes annotated directly: involved in, IBA; IEA (5):
ALOX12, ALOX12B, ALOX15, ALOXE3, GPX4
